Organism: Homo sapiens
Source: Probes & Drugs

Targets (23):
- 1272966: biochemical pActivity 4.87
- CA: biochemical pActivity 7.08; cellular pActivity 7.08
- CA1 (carbonic anhydrase 1): biochemical pActivity 4.6
- CA12 (carbonic anhydrase 12): inhibitor; biochemical pActivity 9.52
- CA13 (carbonic anhydrase 13): biochemical pActivity 7.39
- CA14 (carbonic anhydrase 14): inhibitor; biochemical pActivity 5.5
- CA15: biochemical pActivity 6.01
- CA2 (carbonic anhydrase 2): inhibitor; biochemical pActivity 6.77
- CA4 (carbonic anhydrase 4): inhibitor; biochemical pActivity 5.31
- CA5A (carbonic anhydrase 5A): biochemical pActivity 4.56
- CA5B (carbonic anhydrase 5B): biochemical pActivity 4.91
- CA6 (carbonic anhydrase 6): antagonist; biochemical pActivity 5.32
- CA7 (carbonic anhydrase 7): biochemical pActivity 7.12
- CA9 (carbonic anhydrase 9): biochemical pActivity 6.99
- CAN2: biochemical pActivity 4.73
- CYNT: biochemical pActivity 6.07
- FOLP: inhibitor; drug target
- KDM4E (lysine demethylase 4E): biochemical pActivity 5.3
- MAPT (microtubule associated protein tau): biochemical pActivity 4.4
- MTCA1: biochemical pActivity 5.06
- MTCA2: biochemical pActivity 4.51
- NCE103: biochemical pActivity 6.36
- TGR: biochemical pActivity 4.3

Compound: MAFENIDE
